# STXBP1

Organism: Homo sapiens
Source: miEAA, miRTarBase mature

microRNAs (4):
hsa-miR-25-3p, hsa-miR-544a, hsa-miR-378a-3p, hsa-miR-15b-5p
